Gene set: HP_UPPER_LIMB_SPASTICITY
Species: Homo sapiens
Database: MSigDB 2026.2.Hs, Human Phenotype Ontology
Description: Upper limb spasticity
Exact source: HP:0006986

Members (44):
ACBD6 ACTL6B ALS2 ATP13A2 B4GALNT1 CAPN1 CLCN4 COQ4 CYP7B1 DDHD2 ERLIN1 ERLIN2 FUS GBA2 GJC2 GNE GPRC5B HEPACAM KIF5A PGBD5 PIGA RAB3A RARS2 RNF170 RTN2
SATB1 SELENOI SIGMAR1 SORD SPART SPG11 SPG7 SPTLC1 SPTLC2 SYNE1 TARDBP TBCD THOC2 TMEM63C TRMT2B UBAP1 UBQLN2 WASHC5 ZFYVE26
